ABpraapaaaa
Caenorhabditis elegans, Alliance of Genome Resources curated wild-type expression

Embryonic cell of pedigree ABpraapaaaa, precursor of hyp3 syncytium.

Identifier: WBbt:0006544
Parent terms: is a embryonic cell

Genes expressed here (3):
- egl-18 (Putative transcription factor egl-18): (Nematoda Life Stage, in situ reporter) PMID:11532911
- elt-6 (Transcription factor elt-6): (Nematoda Life Stage, in situ reporter) PMID:11532911
- ten-1 (EGF-like domain-containing protein;Teneurin-1;Tox-GHH domain-containing protein): (Nematoda Life Stage, in situ reporter) PMID:15936327
